Organism: Gallus gallus
Source: miRDB v6.0
Method: targets predicted by MirTarget, scored from 50 to 100; a score above 80 is most likely real

Predicted targets, score 80 to 90 (27):
ADD2 ADGRB1 AKNA ARHGDIA CIB1 CLSPN CREBL2 CRHR2 CTDSP1 DIRAS1 EFNB1 ENPP6 EPRS HMGA1 IK KIAA0232 LOC100859615 LOC101748353 LOC422993 LOC770617 MKNK2 RASL10B SLC16A6 STOML1 TBKBP1
TFAP2B WASF3L

Predicted targets, score 90 to 100 (10):
GNG2, DGKG, SLC6A17, PNKD, ARID3C, RHOG, SERPINH1, SRC, MESP2, HOXC13

Transcript models since retired from RefSeq, score 80 or more (35):
XM_003643207 XM_004940072 XM_015273923 XM_015273944 XM_015273946 XM_015273947 XM_015273948 XM_015273950 XM_015273951 XM_015274250 XM_015275365 XM_015278140 XM_015280412 XM_015280413 XM_015280966 XM_015280967 XM_015281046 XM_015283221 XM_015283222 XM_015283223 XM_015283224 XM_015283225 XM_015283226 XM_015283228 XM_015283651
XM_015285083 XM_015292642 XM_015295038 XM_015295039 XM_015295043 XM_015296347 XM_015297698 XM_015300315 XM_415687 XM_416971

microRNA: gga-miR-6594-5p
